Organism: Homo sapiens
Source: Enrichr library BioPlex 2017
Set type: proteins that physically interact with the named protein or belong to its complex
Resource: http://bioplex.hms.harvard.edu/

Genes (11):
C5AR2, CD83, CHRM3, EDNRB, FCGRT, HLA-B, OPRM1, PTGER3, SPINT2, TNFRSF1A, VIPR2

Gene set: C1orf112
